# dopamine neurotransmitter receptor activity, coupled via Gi/Go

Organism: Rattus norvegicus
Source: Gene Ontology annotations
Aspect: molecular function
Evidence codes: IBA biological aspect of ancestor; IDA direct assay; IEA electronic annotation; ISO sequence orthology

Combining with the neurotransmitter dopamine and activating adenylate cyclase via coupling to Gi/Go to initiate a change in cell activity.

Genes annotated directly (3):
- Drd2 (dopamine receptor D2): enables, IDA PMID:2974511; IDA PMID:8302280; IBA; IEA; 1 more
- Drd3 (dopamine receptor D3): enables, IDA PMID:1975644; IDA PMID:8302280; IBA; IEA; 1 more
- Drd4 (dopamine receptor D4): enables, IDA PMID:12711714; IEA; ISO

Identifier: GO:0001591
Parent terms: is a dopamine neurotransmitter receptor activity
